Organism: Saccharomyces cerevisiae S288C
Source: Gene Ontology annotations
Aspect: cellular component
Evidence codes: HDA high-throughput direct assay; IPI physical interaction

Genes annotated directly (3):
- ECM5 (Ecm5p): part of, HDA PMID:19040720; IPI PMID:23878396
- RPD3 (histone deacetylase RPD3): part of, HDA PMID:19040720; IPI PMID:23878396
- SNT2 (DNA-binding E3 ubiquitin-protein ligase SNT2): part of, HDA PMID:19040720; IPI PMID:23878396

GO term: Snt2C complex
A histone deacetylase complex that is part of the chromatin remodeling machinery. In Saccharomyces cerevisiae this complex contains Snt2p, Ecm5p and Rpd3p.
Identifier: GO:0070211
Parent terms: is a histone deacetylase complex; part of chromatin
